Relations of Homo sapiens SMPD3 in curated interaction databases, through Pathway Commons

SMPD3 interacts with APOB (IntAct/BioGRID) [PMID 28514442, 33961781]; ATP6V0A1 (IntAct/BioGRID) [PMID 28514442]; BRI3BP (BioGRID) [PMID 33961781]; CAV1 (IntAct/BioGRID) [PMID 28514442, 33961781]; CCR1 (BioGRID) [PMID 33961781]; COPS6 (IntAct) [PMID 16169070]; CRMP1 (IntAct) [PMID 16169070]; DDX39A (BioGRID) [PMID 32393512]; DSCR9 (IntAct) [PMID 35914814]; EED (IntAct/DIP/BioGRID) [PMID 20080539]; ENDOD1 (IntAct/BioGRID) [PMID 28514442, 33961781]; GABPA (BioGRID) [PMID 33961781]; GDF9 (IntAct) [PMID 16169070]; MED31 (IntAct) [PMID 16169070]; OR2A4 (BioGRID) [PMID 33961781]; PLEKHM1 (IntAct) [PMID 16169070]; PPP3CA (IntAct/BioGRID) [PMID 28514442, 33961781]; PPP3R1 (IntAct/BioGRID) [PMID 28514442, 33961781]; PWWP3A (BioGRID) [PMID 33961781]; RACK1 (IntAct/DIP/BioGRID) [PMID 20080539]; RBM48 (IntAct) [PMID 16169070]; RIF1 (IntAct) [PMID 16169070]; SETDB1 (IntAct) [PMID 16169070]; SOAT1 (IntAct/BioGRID) [PMID 28514442]; ST7 (BioGRID) [PMID 33961781].
SMPD3 interacts with STOM (IntAct/BioGRID) [PMID 28514442, 33961781]; STX17 (BioGRID) [PMID 33961781]; TBC1D22B (BioGRID) [PMID 33961781]; TMEM135 (IntAct/BioGRID) [PMID 28514442, 33961781]; TNF (IntAct/DIP) [PMID 20080539]; TNFRSF1A (DIP) [PMID 20080539]; VOPP1 (IntAct) [PMID 16169070]; XRCC6 (IntAct) [PMID 16169070].